Gene set: GOMF_ALKALI_METAL_ION_BINDING
Species: Mus musculus
Database: MSigDB 2026.2.Mm, GO molecular function
Description: alkali metal ion binding
Exact source: GO:0031420

Members (21):
- Impa1 (inositol (myo)-1(or 4)-monophosphatase 1)
- Capn3 (calpain 3)
- Acat1 (acetyl-Coenzyme A acetyltransferase 1)
- Pdxk (pyridoxal (pyridoxine, vitamin B6) kinase)
- Slc6a4 (solute carrier family 6 (neurotransmitter transporter, serotonin), member 4)
- Kcnj11 (potassium inwardly rectifying channel, subfamily J, member 11)
- Drg1 (developmentally regulated GTP binding protein 1)
- Kcna4 (potassium voltage-gated channel, shaker-related subfamily, member 4)
- Tdg (thymine DNA glycosylase)
- Scn8a (sodium channel, voltage-gated, type VIII, alpha)
- Slc34a2 (solute carrier family 34 (sodium phosphate), member 2)
- Atp4a (ATPase, H+/K+ exchanging, gastric, alpha polypeptide)
- Hdac4 (histone deacetylase 4)
- Atp1a1 (ATPase, Na+/K+ transporting, alpha 1 polypeptide)
- Pkm (pyruvate kinase, muscle)
- Pklr (pyruvate kinase liver and red blood cell)
- Cps1 (carbamoyl-phosphate synthetase 1)
- Atp1a2 (ATPase, Na+/K+ transporting, alpha 2 polypeptide)
- Kcnj1 (potassium inwardly-rectifying channel, subfamily J, member 1)
- Amelx (amelogenin, X-linked)
- Adprh (ADP-ribosylarginine hydrolase)
